Relations of Homo sapiens MLLT10 in MSigDB transcription factor motif sets, through Pathway Commons

MLLT10 has its expression controlled by AHR; E4F1; ETS2; HNF4A; LHX3; MAZ; MTF1; MYB; NKX2-1; PAX4; PRRX2; RREB1; SPI1; VSX1; ZEB1.